Organism: Homo sapiens
Source: Enrichr library BioPlex 2017
Set type: proteins that physically interact with the named protein or belong to its complex
Resource: http://bioplex.hms.harvard.edu/

Genes (27):
- IQCB1 (IQ motif containing B1)
- ABHD14A (abhydrolase domain containing 14A)
- COLEC12 (collectin subfamily member 12)
- INTS6 (integrator complex subunit 6)
- DNAJB9 (DnaJ heat shock protein family (Hsp40) member B9)
- LOC100507680
- TNPO3 (transportin 3)
- LGALS3 (galectin 3)
- MMP9 (matrix metallopeptidase 9)
- COCH (cochlin)
- LRIG1 (leucine rich repeats and immunoglobulin like domains 1)
- IKBIP (IKBKB interacting protein)
- DEGS1 (delta 4-desaturase, sphingolipid 1)
- PBXIP1 (PBX homeobox interacting protein 1)
- SLC39A1 (solute carrier family 39 member 1)
- XPO7 (exportin 7)
- EXTL3 (exostosin like glycosyltransferase 3)
- HEATR3 (HEAT repeat containing 3)
- ATP2B2 (ATPase plasma membrane Ca2+ transporting 2)
- GRAMD1C (GRAM domain containing 1C)
- SUN1 (Sad1 and UNC84 domain containing 1)
- SDCCAG8 (SHH signaling and ciliogenesis regulator SDCCAG8)
- SETD2 (SET domain containing 2, histone lysine methyltransferase)
- MAN1A2 (mannosidase alpha class 1A member 2)
- SAAL1 (serum amyloid A like 1)
- SUN2 (Sad1 and UNC84 domain containing 2)
- ATR (ATR checkpoint kinase)

Gene set: SCARA3
